Organism: Caenorhabditis elegans
Source: Alliance of Genome Resources disease annotations
Evidence codes: IEA electronic annotation

Associated genes (1):
- Y56A3A.22 (DUF1279 domain-containing protein): implicated via orthology, IEA based on MIMS1 (Hsa)

Disease: spondyloepimetaphyseal dysplasia with tracheal stenosis and ectodermal dysplasia
A spondyloepimetaphyseal dysplasia characterized by short stature, a general delay in bone maturation and epiphyseal ossification, and features suggestive of ectodermal dysplasia, including conical teeth and/or early tooth decay and sparse hair, that has material basis in homozygous or compound heterozygous mutation in the MIMS1 gene on chromosome 18p11.
Identifier: DOID:0070824
Synonyms: SEMDTSED
Parent terms: is a autosomal recessive disease; is a spondyloepimetaphyseal dysplasia; is a ectodermal dysplasia; is a tracheal stenosis
